Organism: Canis lupus familiaris
Source: Gene Ontology annotations
Aspect: biological process
Evidence codes: IEA electronic annotation

Genes annotated directly: involved in, IEA (5):
DOCK10, DOCK11, LFNG, NOTCH2, PTK2B

GO term: marginal zone B cell differentiation
The process in which a B cell in the spleen acquires the specialized features of a marginal zone B cell. Marginal zone B cells are localized in a distinct anatomical region of the spleen that represents the major antigen-filtering and scavenging area (by specialized macrophages resident there). It appears that they are preselected to express a BCR repertoire similar to B-1 B cells, biased toward bacterial cell wall constituents and senescent self-components (such as oxidized LDL).
Identifier: GO:0002315
Synonyms: marginal zone B lymphocyte differentiation; marginal zone B-cell differentiation; marginal zone B-lymphocyte differentiation
Parent terms: is a mature B cell differentiation involved in immune response
